positive regulation of protein dephosphorylation
Homo sapiens, Harmonizome dataset GO Biological Process Annotations 2015

Any process that activates or increases the frequency, rate or extent of removal of phosphate groups from a protein. (Gene Ontology, GO_0035307)

Link: http://amigo.geneontology.org/amigo/term/GO:0035307
Set type: biological process

Genes (18):
- ADORA1 (adenosine A1 receptor)
- ANKLE2 (ankyrin repeat and LEM domain containing 2)
- CDCA2 (cell division cycle associated 2)
- CNEP1R1 (CTD nuclear envelope phosphatase 1 regulatory subunit 1)
- DLC1 (DLC1 Rho GTPase activating protein)
- DUSP26 (dual specificity phosphatase 26)
- GBA1 (glucosylceramidase beta 1)
- NSMF (NMDA receptor synaptonuclear signaling and neuronal migration factor)
- PINK1 (PTEN induced kinase 1)
- PPP1R15A (protein phosphatase 1 regulatory subunit 15A)
- PPP1R16B (protein phosphatase 1 regulatory subunit 16B)
- PPP1R7 (protein phosphatase 1 regulatory subunit 7)
- PPP2R5A (protein phosphatase 2 regulatory subunit B'alpha)
- PRKCD (protein kinase C delta)
- PTPA (protein phosphatase 2 phosphatase activator)
- SMPD1 (sphingomyelin phosphodiesterase 1)
- SYMPK (symplekin scaffold protein)
- TGFB1 (transforming growth factor beta 1)
